Organism: Rattus norvegicus
Source: Wikipathways, Enrichment Map gene sets

Genes (42):
Cluh, Eef1a2, Eef1d, Eef1g, Eef2, Eef2k, Eif1, Eif1a, Eif1ax, Eif2ak1, Eif2ak2, Eif2ak3, Eif2b1, Eif2b2, Eif2b3, Eif2b4, Eif2b5, Eif2s1, Eif2s2, Eif2s3, Eif3a, Eif3b, Eif3d, Eif3f, Eif3j,
Eif4a1, Eif4a2, Eif4e, Eif4ebp1, Eif4ebp2, Eif4g1, Eif4g3, Eif4h, Eif5, Eif5a, Eif5b, Eif6, Etf1, Gspt2, Kcnq2, Paip1, Pycr3

Pathway: Translation factors
Identifier: WP149
